# intracellular zinc ion homeostasis (GO:0006882)

Organism: Mus musculus
Source: miEAA, GO Annotations indirect mature

microRNAs (35):
- mmu-miR-1187
- mmu-miR-149-5p
- mmu-miR-15a-5p
- mmu-miR-190a-5p
- mmu-miR-223-3p
- mmu-miR-24-3p
- mmu-miR-26a-5p
- mmu-miR-297a-5p
- mmu-miR-301b-3p
- mmu-miR-3064-5p
- mmu-miR-3085-3p
- mmu-miR-30e-5p
- mmu-miR-324-5p
- mmu-miR-340-5p
- mmu-miR-34b-5p
- mmu-miR-425-5p
- mmu-miR-466a-5p
- mmu-miR-466d-5p
- mmu-miR-466e-5p
- mmu-miR-466i-5p
- mmu-miR-466k
- mmu-miR-466l-3p
- mmu-miR-466l-5p
- mmu-miR-466m-3p
- mmu-miR-466n-3p
- mmu-miR-466o-3p
- mmu-miR-466p-5p
- mmu-miR-466q
- mmu-miR-500-3p
- mmu-miR-501-3p
- mmu-miR-5113
- mmu-miR-703
- mmu-miR-758-3p
- mmu-miR-871-5p
- mmu-miR-9-5p
